GO term: regulation of establishment of blood-brain barrier
Species: Drosophila melanogaster
Database: Gene Ontology annotations
Description: Any process that modulates the rate, frequency or extent of the establishment of the blood-brain barrier, a selectively permeable structural and functional barrier that exists between the capillaries and the brain.
Identifier: GO:0090210
Synonyms: regulation of establishment of BBB
Parent terms: is a regulation of cell development
Regulates: regulates establishment of blood-brain barrier
Child terms with annotated genes: negative regulation of establishment of blood-brain barrier (1)
Aspect: biological process
Evidence codes: IMP mutant phenotype

Genes annotated directly (3):
- mir-285 (mir-285 stem loop): involved in, IMP PMID:28265104
- CycE (Cyclin E): involved in, IMP PMID:28265104
- yki (yorkie): involved in, IMP PMID:28265104

Further genes annotated to more specific terms (1):
mask
